# RISC complex assembly

Organism: Danio rerio
Source: Gene Ontology annotations
Aspect: biological process
Evidence codes: IEA electronic annotation

The process in which a single-stranded small RNA is incorporated within the RNA-initiated silencing complex (RISC). The assembly includes the maturation of the small RNA, the stabilization of the complex by accessory proteins of the RISC complex, duplex separation and the release of the second strand, forming a base-pairing complement complex that mediates gene silencing by small RNA.

Genes annotated directly (2):
- tarbp2 (TAR (HIV) RNA binding protein 2): involved in, IEA
- clp1 (cleavage factor polyribonucleotide kinase subunit 1): involved in, IEA

Identifier: GO:0070922
Parent terms: is a protein-RNA complex assembly; part of regulatory ncRNA-mediated gene silencing
